Set: Psittacosis
Species: Homo sapiens
Database: Enrichr library Rare Diseases AutoRIF Gene Lists
Set type: genes associated with a disease
Resource: https://amp.pharm.mssm.edu/geneshot/

Genes (95):
- ACE (angiotensin I converting enzyme)
- ADM (adrenomedullin)
- AFP (alpha fetoprotein)
- APCS (amyloid P component, serum)
- BAD (BCL2 associated agonist of cell death)
- BAX (BCL2 associated X, apoptosis regulator)
- BCL10 (BCL10 immune signaling adaptor)
- BCL6 (BCL6 transcription repressor)
- BCR (BCR activator of RhoGEF and GTPase)
- BID (BH3 interacting domain death agonist)
- BOLL (boule RNA binding protein)
- C3 (complement C3)
- C5 (complement C5)
- CALCA (calcitonin related polypeptide alpha)
- CAPS (calcyphosine)
- CASP3 (caspase 3)
- CASP7 (caspase 7)
- CD14 (CD14 molecule)
- CD4 (CD4 molecule)
- CD5 (CD5 molecule)
- CDKN2A (cyclin dependent kinase inhibitor 2A)
- CDS1 (CDP-diacylglycerol synthase 1)
- CDS2 (CDP-diacylglycerol synthase 2)
- CEACAM5 (CEA cell adhesion molecule 5)
- CEL (carboxyl ester lipase)
- CHP1 (calcineurin like EF-hand protein 1)
- CHP2 (calcineurin like EF-hand protein 2)
- CRP (C-reactive protein)
- CXCL6 (C-X-C motif chemokine ligand 6)
- CXCR2 (C-X-C motif chemokine receptor 2)
- CXCR3 (C-X-C motif chemokine receptor 3)
- DSP (desmoplakin)
- DUSP22 (dual specificity phosphatase 22)
- EPO (erythropoietin)
- FOXP3 (forkhead box P3)
- G3BP1 (G3BP stress granule assembly factor 1)
- GALE (UDP-galactose-4-epimerase)
- GPT (glutamic--pyruvic transaminase)
- HLA-B (major histocompatibility complex, class I, B)
- HP (haptoglobin)
- ICAM1 (intercellular adhesion molecule 1)
- IL10 (interleukin 10)
- IL18 (interleukin 18)
- INVS (inversin)
- IRAK1 (interleukin 1 receptor associated kinase 1)
- JAK1 (Janus kinase 1)
- KIT (KIT proto-oncogene, receptor tyrosine kinase)
- KL (klotho)
- KY (kyphoscoliosis peptidase)
- LBP (lipopolysaccharide binding protein)
- LEPR (leptin receptor)
- LGALS3 (galectin 3)
- LITAF (lipopolysaccharide induced TNF factor)
- LTA (lymphotoxin alpha)
- LTB (lymphotoxin beta)
- MAF (MAF bZIP transcription factor)
- MAFF (MAF bZIP transcription factor F)
- MAL (mal, T cell differentiation protein (MAL blood group))
- MALT1 (MALT1 paracaspase)
- MARS1 (methionyl-tRNA synthetase 1)
- MBP (myelin basic protein)
- MGMT (O-6-methylguanine-DNA methyltransferase)
- MIF (macrophage migration inhibitory factor)
- MIP (major intrinsic protein of lens fiber)
- MT1G (metallothionein 1G)
- MUC1 (mucin 1, cell surface associated)
- MYC (MYC proto-oncogene, bHLH transcription factor)
- MYD88 (MYD88 innate immune signal transduction adaptor)
- NAPA (NSF attachment protein alpha)
- NODAL (nodal growth differentiation factor)
- NOTO (notochord homeobox)
- OMP (olfactory marker protein)
- OTC (ornithine transcarbamylase)
- PI3 (peptidase inhibitor 3)
- POLI (DNA polymerase iota)
- POMC (proopiomelanocortin)
- POMP (proteasome maturation protein)
- PRKN (parkin RBR E3 ubiquitin protein ligase)
- RAN (RAN, member RAS oncogene family)
- REV1 (REV1 DNA directed polymerase)
- SACS (sacsin molecular chaperone)
- SARS1 (seryl-tRNA synthetase 1)
- SNAPIN (SNAP associated protein)
- SSB (small RNA binding exonuclease protection factor La)
- STAT3 (signal transducer and activator of transcription 3)
- STRADA (STE20 related adaptor alpha)
- TANK (TRAF family member associated NFKB activator)
- TECR (trans-2,3-enoyl-CoA reductase)
- THBS1 (thrombospondin 1)
- TLR2 (toll like receptor 2)
- TLR4 (toll like receptor 4)
- TNF (tumor necrosis factor)
- TNFAIP3 (TNF alpha induced protein 3)
- TNFSF14 (TNF superfamily member 14)
- VIT (vitrin)
